GO term: regulation of dendritic cell differentiation
Species: Canis lupus familiaris
Database: Gene Ontology annotations
Description: Any process that modulates the frequency, rate or extent of dendritic cell differentiation.
Identifier: GO:2001198
Parent terms: is a regulation of leukocyte differentiation
Regulates: regulates dendritic cell differentiation
Child terms with annotated genes: negative regulation of dendritic cell differentiation (3); positive regulation of dendritic cell differentiation (1)
Aspect: biological process
Evidence codes: IEA electronic annotation

Genes annotated directly (1):
- CEBPB (CCAAT enhancer binding protein beta): involved in, IEA

Further genes annotated to more specific terms (4):
CLEC12A HMGB1 TMEM176A TMEM176B
